vascular disease
Mus musculus, Alliance of Genome Resources disease annotations

A cardiovascular system disease that primarily affects the blood vessels which includes the arteries, veins and capillaries that carry blood to and from the heart.

Identifier: DOID:178
Synonyms: vascular diseases; vascular disorder; vascular tissue disease
Parent terms: is a cardiovascular system disease
Child terms with annotated genes: artery disease (1413); ischemic colitis (2); thrombosis (97); STING-associated vasculopathy with onset in infancy (1); retinal vasculopathy with cerebral leukodystrophy (1); hereditary arterial and articular multiple calcification syndrome (11); anterior ischemic optic neuropathy (10); varicocele (9); capillary disease (19); retinal vascular disease (206); hepatic vascular disease (66); ischemia (1066); peripheral vascular disease (264); scimitar syndrome (2); vascular hemostatic disease (195); cerebrovascular disease (843); vasculitis (154); vein disease (66); Embolism and Thrombosis (108); Aneurysm (127); Reperfusion Injury (220); Angiomatosis (10); Veno-Occlusive Disease (10); Vascular Tissue Neoplasms (116); Myocardial Ischemia (513); vascular skin disease (142)
Further genes annotated only to more specific terms: 1942
Evidence codes: IEA electronic annotation

Associated genes (46):
- Col4a1 (collagen, type IV, alpha 1): implicated via orthology, IEA based on COL4A1 (Hsa)
- Glo1 (glyoxalase 1): implicated via orthology, IEA based on GLO1 (Hsa)
- Grk2 (G protein-coupled receptor kinase 2): marker via orthology, IEA based on Grk2 (Rno)
- Mmp1a (matrix metallopeptidase 1a (interstitial collagenase)): implicated via orthology, IEA based on MMP1 (Hsa)
- Mmp2 (matrix metallopeptidase 2): implicated via orthology, IEA based on MMP2 (Hsa)
- Apoe (apolipoprotein E): marker via orthology, IEA based on Apoe (Rno)
- Proz (protein Z, vitamin K-dependent plasma glycoprotein): marker via orthology, IEA based on PROZ (Hsa)
- Adipoq (adiponectin, C1Q and collagen domain containing): marker via orthology, IEA based on ADIPOQ (Hsa)
- Edn2 (endothelin 2): marker via orthology, IEA based on EDN2 (Hsa)
- Sell (selectin, lymphocyte): implicated via orthology, IEA based on Sell (Rno)
- F8 (coagulation factor VIII): implicated via orthology, IEA based on F8 (Hsa)
- Gp1ba (glycoprotein 1b, alpha polypeptide): implicated via orthology, IEA based on GP1BA (Hsa)
- Dll4 (delta like canonical Notch ligand 4): implicated via orthology, IEA based on Dll4 (Rno)
- Tfpi (tissue factor pathway inhibitor): marker via orthology, IEA based on TFPI (Hsa)
- Mmp9 (matrix metallopeptidase 9): implicated via orthology, IEA based on Mmp9 (Rno) | marker via orthology, IEA based on MMP9 (Hsa)
- F2 (coagulation factor II): implicated via orthology, IEA based on F2 (Hsa)
- Nos3 (nitric oxide synthase 3, endothelial cell): implicated via orthology, IEA based on NOS3 (Hsa)
- Il1rn (interleukin 1 receptor antagonist): implicated via orthology, IEA based on IL1RN (Hsa)
- Thbd (thrombomodulin): implicated via orthology, IEA based on THBD (Hsa)
- Mbl2 (mannose-binding lectin (protein C) 2): implicated via orthology, IEA based on MBL2 (Hsa)
- Phactr1 (phosphatase and actin regulator 1): implicated via orthology, IEA based on PHACTR1 (Hsa)
- Hrh3 (histamine receptor H3): implicated via orthology, IEA based on Hrh3 (Rno)
- Ccr5 (C-C motif chemokine receptor 5): marker via orthology, IEA based on Ccr5 (Rno)
- Mmp1b (matrix metallopeptidase 1b (interstitial collagenase)): implicated via orthology, IEA based on MMP1 (Hsa)
- Col3a1 (collagen, type III, alpha 1): implicated via orthology, IEA based on COL3A1 (Hsa)
- Id2 (inhibitor of DNA binding 2): marker via orthology, IEA based on Id2 (Rno)
- Pdcd4 (programmed cell death 4): marker via orthology, IEA based on Pdcd4 (Rno)
- H2-Ab1 (histocompatibility 2, class II antigen A, beta 1): implicated via orthology, IEA based on HLA-DQB1 (Hsa)
- F3 (coagulation factor III, tissue factor): marker via orthology, IEA based on F3 (Hsa)
- Btg2 (BTG anti-proliferation factor 2): marker via orthology, IEA based on Btg2 (Rno)
- Nox4 (NADPH oxidase 4): marker via orthology, IEA based on Nox4 (Rno)
- Timp1 (tissue inhibitor of metalloproteinase 1): marker via orthology, IEA based on Timp1 (Rno)
- Iqgap1 (IQ motif containing GTPase activating protein 1): marker via orthology, IEA based on Iqgap1 (Rno)
- Rapgef3 (Rap guanine nucleotide exchange factor (GEF) 3): marker via orthology, IEA based on Rapgef3 (Rno)
- Pecam1 (platelet/endothelial cell adhesion molecule 1): implicated via orthology, IEA based on Pecam1 (Rno)
- Cps1 (carbamoyl-phosphate synthetase 1): implicated via orthology, IEA based on CPS1 (Hsa)
- Proc (protein C): implicated via orthology, IEA based on PROC (Hsa)
- Cpb2 (carboxypeptidase B2): marker via orthology, IEA based on CPB2 (Hsa)
- Ace (angiotensin I converting enzyme): implicated via orthology, IEA based on Ace (Rno)
- F12 (coagulation factor XII (Hageman factor)): implicated via orthology, IEA based on F12 (Hsa)
- Spp1 (secreted phosphoprotein 1): implicated via orthology, IEA based on SPP1 (Hsa)
- Cdc14b (CDC14 cell division cycle 14B): implicated via orthology, IEA based on CDC14 (Sce)
- Cdc14a (CDC14 cell division cycle 14A): implicated via orthology, IEA based on CDC14 (Sce)
- F5 (coagulation factor V): implicated via orthology, IEA based on F5 (Hsa)
- Gsn (gelsolin): implicated via orthology, IEA based on GSN (Hsa)
- Mmp14 (matrix metallopeptidase 14 (membrane-inserted)): implicated via orthology, IEA based on MMP14 (Hsa)
